Phenotype: abnormal spinal cord
Species: Xenopus laevis
Database: Xenbase phenotype annotations
Description: Abnormality of spinal cord.
Identifier: XPO:0100438
Synonyms: abnormality of spinal cord

Genes whose perturbation gives this phenotype (2):
- smarca5.L (SNF2 related chromatin remodeling ATPase 5 L homeolog): morpholino injection PMID:16169710
- smarca5.S (SNF2 related chromatin remodeling ATPase 5 S homeolog): morpholino injection PMID:16169710
